GO term: D-glucose import across plasma membrane
Species: Xenopus laevis
Database: Gene Ontology annotations
Description: The directed movement of D-glucose from outside of a cell, across the plasma membrane and into the cytosol.
Identifier: GO:0098708
Synonyms: glucose import across plasma membrane; glucose import into cell
Parent terms: is a hexose import across plasma membrane; is a D-glucose transmembrane transport
Aspect: biological process
Evidence codes: ISS sequence or structural similarity

Genes annotated directly (1):
- slc60a2.S (solute carrier family 60 member 2 S homeolog): acts upstream of or within, ISS
